histone glutaryltransferase activity
Mus musculus, Gene Ontology annotations

Catalysis of the reaction: glutaryl-CoA + histone = CoA + H+ + N6-glutaryl-histone.

Identifier: GO:0106229
Parent terms: is a peptide glutaryltransferase activity; is a histone modifying activity
Aspect: molecular function
Evidence codes: ISO sequence orthology; ISS sequence or structural similarity

Genes annotated directly (1):
- Kat2a (K(lysine) acetyltransferase 2A): enables, ISS; ISO
